TG(20:3(5Z,8Z,11Z)/18:1(11Z)/20:5(5Z,8Z,11Z,14Z,17Z))
Homo sapiens, Harmonizome dataset HMDB Metabolites of Enzymes

Link: http://www.hmdb.ca/metabolites/HMDB51045
Set type: metabolite
Association: protein-metabolite associations by manual literature curation
Measurement: association by literature curation

Genes (34):
- APOA1 (apolipoprotein A1)
- MOGAT2 (monoacylglycerol O-acyltransferase 2)
- PNLIPRP1 (pancreatic lipase related protein 1)
- LIPE (lipase E, hormone sensitive type)
- LIPF (lipase F, gastric type)
- PNPLA3 (patatin like domain 3, 1-acylglycerol-3-phosphate O-acyltransferase)
- DGAT2 (diacylglycerol O-acyltransferase 2)
- APOB (apolipoprotein B)
- PNPLA4 (patatin like domain 4, phospholipase and triacylglycerol lipase)
- MTTP (microsomal triglyceride transfer protein)
- LIPA (lipase A, lysosomal acid type)
- SLC27A1 (solute carrier family 27 member 1)
- MGLL (monoglyceride lipase)
- LIPG (lipase G, endothelial type)
- LIPC (lipase C, hepatic type)
- CES1 (carboxylesterase 1)
- CPT2 (carnitine palmitoyltransferase 2)
- CPT1B (carnitine palmitoyltransferase 1B)
- APOE (apolipoprotein E)
- PNLIP (pancreatic lipase)
- CPT1A (carnitine palmitoyltransferase 1A)
- APOA4 (apolipoprotein A4)
- CD36 (CD36 molecule (CD36 blood group))
- P4HB (prolyl 4-hydroxylase subunit beta)
- APOC3 (apolipoprotein C3)
- MOGAT3 (monoacylglycerol O-acyltransferase 3)
- CEL (carboxyl ester lipase)
- APOA5 (apolipoprotein A5)
- CETP (cholesteryl ester transfer protein)
- PLB1 (phospholipase B1)
- DGAT1 (diacylglycerol O-acyltransferase 1)
- LPL (lipoprotein lipase)
- MOGAT1 (monoacylglycerol O-acyltransferase 1)
- PNLIPRP2 (pancreatic lipase related protein 2 (gene/pseudogene))
